Drugs and their targets in the Therapeutic Target Database (DSigDB)
Organism: Homo sapiens

DCL000173: antagonist of CXCR4; drug s of CXCR4
Cyclo(-D-Tyr-Arg-Arg-Nal-Gly-): inhibitor of CXCR4
CHEMBL219339: inhibitor of CXCR4
CHEMBL373636: inhibitor of CXCR4
CHEMBL375993: inhibitor of CXCR4
CHEMBL436536: inhibitor of CXCR4
CHEMBL387120: inhibitor of CXCR4
CHEMBL426169: inhibitor of CXCR4
Plerixafor: antagonist of CXCR4; drug s of CXCR4
CHEMBL376811: inhibitor of CXCR4
CHEMBL375850: inhibitor of CXCR4
CHEMBL219135: inhibitor of CXCR4
CHEMBL384429: inhibitor of CXCR4
CHEMBL219096: inhibitor of CXCR4
CHEMBL219474: inhibitor of CXCR4
CHEMBL375991: inhibitor of CXCR4
AMD3101: antagonist of CXCR6
CHEMBL25735: inhibitor of CYP11A1
CHEMBL29863: inhibitor of CYP11A1
CHEMBL440299: inhibitor of CYP11B1
CHEMBL500665: inhibitor of CYP11B1
CHEMBL523196: inhibitor of CYP11B1
(3-Pyridylmethylene)indane 26a: inhibitor of CYP11B1
SureCN4226316: inhibitor of CYP11B1
(3-Pyridylmethylene)indane 5a: inhibitor of CYP11B1
CHEMBL500664: inhibitor of CYP11B1
Imidazolylmethyleneindane 2a: inhibitor of CYP11B1
CHEMBL500636: inhibitor of CYP11B1
CHEMBL55378: inhibitor of CYP11B1
CHEMBL294460: inhibitor of CYP11B1
CHEMBL591697: inhibitor of CYP11B1
CHEMBL598789: inhibitor of CYP11B1
3-(1H-inden-2-yl)pyridine: inhibitor of CYP11B1
R-FADROZOLE: inhibitor of CYP11B1
CHEMBL599602: inhibitor of CYP11B1
AGN-PC-00CQO7: inhibitor of CYP11B1
Styrylpyridine 16: inhibitor of CYP11B1
CHEMBL598399: inhibitor of CYP11B1
3-(1H-imidazol-1-ylmethyl)aniline: inhibitor of CYP11B1
4-Imidazol-1-ylmethylphenylamine: inhibitor of CYP11B1
